Organism: Drosophila melanogaster
Source: Alliance of Genome Resources disease annotations
Evidence codes: IEA electronic annotation

Associated genes (1):
- v (vermilion): implicated via orthology, IEA based on TDO2 (Hsa)

Disease: familial hypertryptophanemia
An amino acid metabolic disorder characterized by elevated urine and plasma tryptophan levels that has material basis in homozygous or compound heterozygous mutation in the TDO2 gene on chromosome 4q32.1.
Identifier: DOID:0111703
Synonyms: Hypertryptophanemia; HYPTRP
Parent terms: is a autosomal recessive disease; is a amino acid metabolic disorder
